# SUSD1

Organism: Homo sapiens
Source: miEAA, NPInter mature

microRNAs (66):
hsa-miR-1278 hsa-miR-24-2-5p hsa-miR-493-3p hsa-miR-32-3p hsa-miR-128-3p hsa-miR-28-3p hsa-miR-302a-3p hsa-miR-548n hsa-miR-520d-3p hsa-miR-513c-5p hsa-miR-92a-1-5p hsa-miR-1266-5p hsa-miR-106b-3p hsa-miR-302d-3p hsa-miR-514b-3p hsa-miR-302e hsa-miR-106a-3p hsa-miR-526b-3p hsa-miR-93-3p hsa-miR-494-3p hsa-miR-636 hsa-miR-519d-3p hsa-miR-24-1-5p hsa-miR-4294 hsa-miR-25-3p
hsa-miR-4273 hsa-miR-7-2-3p hsa-miR-520c-3p hsa-miR-3137 hsa-miR-144-3p hsa-miR-17-3p hsa-miR-1200 hsa-miR-20a-3p hsa-miR-455-3p hsa-miR-520f-3p hsa-miR-27a-3p hsa-miR-297 hsa-miR-27b-3p hsa-miR-26b-3p hsa-miR-1208 hsa-miR-29b-1-5p hsa-miR-2117 hsa-miR-20b-3p hsa-miR-367-3p hsa-miR-372-3p hsa-miR-452-3p hsa-miR-875-3p hsa-miR-653-5p hsa-miR-520e-3p hsa-miR-92b-3p
hsa-miR-34b-3p hsa-miR-205-3p hsa-miR-302c-3p hsa-miR-3074-3p hsa-miR-582-3p hsa-miR-520a-3p hsa-miR-3125 hsa-miR-449c-3p hsa-miR-548k hsa-miR-363-3p hsa-miR-520b-3p hsa-miR-373-3p hsa-miR-302b-3p hsa-miR-1289 hsa-miR-4272 hsa-miR-3148
